cell fate transformation
Caenorhabditis elegans, WormBase phenotype annotations

The cell takes on a different identity from which it was initially committed.

Identifier: WBPhenotype:0000414
Parent terms: is a cell fate specification variant
Child terms with annotated genes: cell fate transformation to endoderm (2); cell fate transformation to pharyngeal muscle (2); cell fate transformation to body wall muscle (2)

Genes whose perturbation gives this phenotype (115):
- mep-1 (MOG interacting and ectopic P-granules protein 1): (RNAi) WBPaper00005605
- sem-2 (Transcription factor sem-2): (allele) WBPaper00044058
- ced-3 (Cell death protein 3 subunit p17): (allele) WBPaper00030973
- zyg-11 (Early embryogenesis protein zyg-11): (RNAi) WBPaper00046178
- arf-1 (ADP-ribosylation factor 1-like 2): (RNAi) WBPaper00038432
- tax-4 (Cyclic nucleotide-gated channel): (allele) WBPaper00030973
- lsy-25: (allele) WBPaper00030973
- fbxb-3 (F-box domain-containing protein): (RNAi) WBPaper00046178
- let-60 (Ras protein let-60): (allele) WBPaper00003135; (allele) WBPaper00005255
- tcl-2 (T-cell defective protein 2): (allele) WBPaper00005832
- R12E2.17 (ncRNA): (RNAi) WBPaper00044751
- mex-3 (Growth-regulating factor;K Homology domain-containing protein): (allele) WBPaper00002572; (RNAi) WBPaper00044751; (RNAi) WBPaper00046953; 1 more
- rba-1 (putative histone-binding protein rba-1): (RNAi) WBPaper00040574; (RNAi) WBPaper00044751; (RNAi) WBPaper00046953
- pop-1 (Protein pop-1): (allele) WBPaper00002330; (RNAi) WBPaper00002998; (RNAi) WBPaper00037838; 6 more
- cbp-1 (Protein cbp-1): (RNAi) WBPaper00046953
- glp-1 (glp-1/Notch intracellular domain): (allele) WBPaper00001930; (RNAi) WBPaper00044751
- par-6 (Partitioning defective protein 6): (RNAi) WBPaper00044751; (RNAi) WBPaper00046953
- pal-1 (Homeobox protein pal-1): (allele) WBPaper00004312
- lit-1 (Serine/threonine kinase NLK): (allele) WBPaper00002946; (RNAi) WBPaper00037838; (RNAi) WBPaper00034732; 2 more
- pie-1 (Pharynx and intestine in excess protein 1): (allele) WBPaper00001584; (allele) WB:WBVar00275498; (RNAi) WBPaper00044751
- sox-2 (HMG box domain-containing protein;Transcription factor sox-2): (allele) WBPaper00048517
- mex-1 (C3H1-type domain-containing protein): (allele) WBPaper00001584; (RNAi) WBPaper00025033
- mig-14 (Protein wntless homolog): (allele) WBPaper00004408
- lin-17 (Frizzled-4): (allele) WBPaper00003135; (allele) WBPaper00003428; (allele) WBPaper00003453
- cul-1 (Cullin-1): (RNAi) WBPaper00044751; (RNAi) WBPaper00046178
- hlh-3 (Helix-loop-helix protein 3): (allele) WBPaper00050855
- rab-5 (small monomeric GTPase): (RNAi) WBPaper00038432
- ark-1 (Ack-related non-receptor tyrosine kinase): (allele) WBPaper00004273
- C32C4.16 (uncharacterized protein): (allele) WBPaper00042320
- ref-1 (Regulator of fusion ref-1): (allele) WBPaper00004710
- let-23 (Receptor tyrosine-protein kinase let-23;receptor protein-tyrosine kinase): (allele) WBPaper00001404
- lsy-24: (allele) WBPaper00030973
- wrm-1 (Armadillo repeat-containing protein wrm-1): (RNAi) WBPaper00037838; (RNAi) WBPaper00034732; (RNAi) WBPaper00025033
- lin-15A (Protein lin-15A): (allele) WBPaper00003135
- Y92H12A.t1 (tRNA-Arg): (allele) WBPaper00005375
- skr-2 (Skp1-related protein): (RNAi) WBPaper00044751; (RNAi) WBPaper00046953; (RNAi) WBPaper00046178
- mpdu-1 (Mannose-P-dolichol utilization defect 1 protein homolog): (RNAi) WBPaper00046953
- egl-44 (TEA domain-containing protein;Transcription enhancer factor-like protein egl-44): (allele) WBPaper00040420
- egl-20 (Protein Wnt): (allele) WBPaper00003428
- let-381 (Forkhead box protein F): (allele) WBPaper00036106
- ham-1 (Stork-head box protein ham-1): (allele) WBPaper00001105
- ceh-34 (Homeobox protein ceh-34): (RNAi) WBPaper00033137
- cdc-25.1 (M-phase inducer phosphatase cdc-25.1): (RNAi) WBPaper00044751
- arf-6 (ADP-ribosylation factor 6): (RNAi) WBPaper00038432
- arf-5 (ADP-ribosylation factor): (RNAi) WBPaper00038432
- src-1 (Tyrosine protein-kinase src-1): (allele) WBPaper00005375; (RNAi) WBPaper00005375; (RNAi) WBPaper00044751; 1 more
- mdt-29 (Mediator of RNA polymerase II transcription subunit 29): (RNAi) WBPaper00006438
- lag-2 (Protein lag-2): (RNAi) WBPaper00035079
- gld-2 (Poly(A) RNA polymerase gld-2;polynucleotide adenylyltransferase): (RNAi) WBPaper00044751
- ZC247.1 (63 kDa sperm flagellar membrane protein): (allele) WBPaper00004906
- sys-1 (Beta-catenin homolog sys-1): (RNAi) WBPaper00033137
- sma-9 (Transcription factor sma-9): (RNAi) WBPaper00035079
- gsk-3 (Glycogen synthase kinase-3): (RNAi) WBPaper00005375; (RNAi) WBPaper00044751; (RNAi) WBPaper00046953
- pry-1 (Axin-like protein pry-1): (allele) WBPaper00039829
- wwp-1 (E3 ubiquitin-protein ligase wwp-1): (RNAi) WBPaper00044751
- apr-1 (Adenomatous polyposis coli protein;Adenomatous polyposis coli protein-related protein 1): (allele) WBPaper00003991; (RNAi) WBPaper00002871; (RNAi) WBPaper00003991; 1 more
- R06B9.7: (allele) WBPaper00004408
- pal-2: (allele) WB:WBVar00144680
- lin-15B (Protein lin-15B): (allele) WBPaper00003135
- mom-2 (Protein mom-2): (allele) WBPaper00002870; (RNAi) WBPaper00044751; (RNAi) WBPaper00046953
- mls-1 (T-box transcription factor mls-1): (allele) WBPaper00005080
- mes-1 (Protein mes-1): (allele) WB:WBVar00000461
- sptf-3 (Specificity protein transcription factor 3): (RNAi) WBPaper00043906
- sma-3 (Dwarfin sma-3): (RNAi) WBPaper00035079
- apx-1 (Anterior pharynx in excess protein 1;Delta-like protein;EGF-like domain-containing protein): (allele) WBPaper00001930; (RNAi) WBPaper00035079; (RNAi) WBPaper00044751
- mab-20 (Semaphorin-2A): (allele) WB:WBVar00000566
- mex-5 (Zinc finger protein mex-5): (RNAi) WBPaper00044751; (RNAi) WBPaper00046953
- ced-4 (Cell death protein 4): (allele) WBPaper00030973
- tir-1 (ADP-ribosyl cyclase/cyclic ADP-ribose hydrolase;NAD(+) hydrolase tir-1;Sterile alpha and TIR motif-containing protein 1): (RNAi) WBPaper00006438
- his-9 (Histone H3): (allele) WBPaper00040574
- chaf-1 (Chromatin assembly factor 1 subunit A dimerization domain-containing protein): (RNAi) WBPaper00040574
- lin-11 (Protein lin-11): (allele) WBPaper00004906
- dsl-1 (Delta-like protein dsl-1): (RNAi) WBPaper00035079
- dyn-1 (Dynamin): (RNAi) WBPaper00038432
- kin-19 (Casein kinase I isoform alpha): (RNAi) WBPaper00037838
- cdf-1 (Cation diffusion facilitator family protein 1;Zinc transporter 1): (allele) WBPaper00005255
- rpn-8 (26S proteasome non-ATPase regulatory subunit 7): (RNAi) WBPaper00044751
- lsy-23: (allele) WBPaper00030973
- pig-1 (Maternal embryonic leucine zipper kinase): (RNAi) WBPaper00027680
- lsy-6 (ncRNA): (allele) WBPaper00042320
- par-2 (RING-type domain-containing protein): (RNAi) WBPaper00044751; (RNAi) WBPaper00046953
- lag-1 (Suppressor of hairless protein homolog): (RNAi) WBPaper00035079; (RNAi) WBPaper00044751; (RNAi) WBPaper00046953
- ZC247.2 (DUF4704 domain-containing protein): (allele) WBPaper00004906
- cnt-2 (Arf-GAP with ANK repeat and PH domain-containing protein cnt-2): (RNAi) WBPaper00038432
- mdss-1 (Recep_L_domain domain-containing protein): (allele) WBPaper00042320
- lsy-2 (Zinc finger protein lsy-2): (allele) WBPaper00046889
- sem-5 (Sex muscle abnormal protein 5): (allele) WBPaper00003135
- lin-12 (lin-12/Notch intracellular domain): (allele) WBPaper00001306; (allele) WBPaper00044842
- skn-1 (BZIP domain-containing protein;Protein skinhead-1): (allele) WB:WBVar00275483; (RNAi) WBPaper00044751; (RNAi) WBPaper00046953
- chaf-2 (CAF1B/HIR1 beta-propeller domain-containing protein): (RNAi) WBPaper00040574
- sem-4 (Spalt-like protein sem-4): (allele) WBPaper00004408
- egl-38 (Paired box protein 5 homolog): (allele) WBPaper00002924
- lin-44 (Abnormal cell lineage protein 44): (allele) WBPaper00003135
- pcn-1 (Proliferating cell nuclear antigen): (RNAi) WBPaper00040574
- gld-1 (Female germline-specific tumor suppressor gld-1): (RNAi) WBPaper00049105
- oma-1 (CCCH-type zinc finger protein oma-1): (allele) WBPaper00005930
- ipla-1 (Intracellular phospholipase A1): (allele) WBPaper00031898
- sel-8 (Protein lag-3): (RNAi) WBPaper00035079
- tax-2 (Cyclic nucleotide-binding domain-containing protein): (allele) WBPaper00030973
- lin-32 (Protein lin-32): (allele) WB:WBVar00144400
- F55A8.7: (allele) WBPaper00004408
- let-418 (Protein let-418): (RNAi) WBPaper00005605
- egl-5 (Homeobox protein egl-5): (allele) WBPaper00003135; (allele) WBPaper00004662
- dbl-1 (Protein dbl-1): (RNAi) WBPaper00035079
- mab-5 (Homeobox protein mab-5): (allele) WBPaper00000913; (RNAi) WBPaper00034732
- rax-2: (allele) WBPaper00027335
- bar-1 (Beta-catenin/armadillo-related protein 1): (allele) WBPaper00003991; (allele) WBPaper00004408; (allele) WB:WBVar00089239; 11 more
- lin-23 (F-box domain-containing protein;F-box/WD repeat-containing protein lin-23): (RNAi) WBPaper00046178
- hmg-1.2 (High mobility group protein 1.2): (allele) WBPaper00003453
- ubc-12 (NEDD8-conjugating enzyme ubc-12): (RNAi) WBPaper00046178
- egl-18 (Putative transcription factor egl-18): (allele) WBPaper00004408
- F55A3.7 (pseudo): (allele) WBPaper00061371
- ZC247.6 (ncRNA): (allele) WBPaper00004906
- mom-4 (Mitogen-activated protein kinase kinase kinase mom-4): (allele) WBPaper00003656; (RNAi) WBPaper00037838
- Y92H12A.8 (ncRNA): (allele) WBPaper00005375
